cell adhesion involved in heart morphogenesis
Canis lupus familiaris, Gene Ontology annotations

The attachment of a cell, either to another cell or to an underlying substrate such as the extracellular matrix, via cell adhesion molecules that contributes to the shaping of the heart.

Identifier: GO:0061343
Parent terms: is a cell adhesion; part of heart morphogenesis
Child terms with annotated genes: endocardial cushion fusion (4)
Aspect: biological process
Evidence codes: IEA electronic annotation

Genes annotated directly (1):
- FLRT2 (fibronectin leucine rich transmembrane protein 2): involved in, IEA

Further genes annotated to more specific terms (4):
ACVR1 GATA5 TGFB2 TGFBR2
